RELA (RELA proto-oncogene, NF-kB subunit)
Homo sapiens, ChEA3, Enrichr query co-occurrence library

Content: the 300 genes that most often appear with the factor in gene lists submitted for enrichment analysis

Co-occurring genes (298):
STAT3, NFKB1, JUN, CDKN1A, FOS, NCOA3, MYC, CEBPB, EGR1, NFKBIA, STAT1, PXDN, SMAD3, NFKB2, IRF1, BHLHE40, TP53, ACTB, JUNB, TRAF3, ICAM1, HIF1A, SQSTM1, AKT1, CTNNB1,
DNPEP, LMNA, EP300, JUND, MCL1, MAPK1, CD44, ZFP36L1, SP1, KLF6, HSPA8, ATF3, CCND1, TGFB1, DDR2, HSP90AA1, HOOK2, ATF4, VIM, NFE2L2, MAPK3, PRNP, UBC, PKN1, SRC,
HSPB1, DUSP12, SLC2A1, VEGFA, KLF4, GAPDH, MYH9, ITM2C, ETS1, FOXO3, CFL1, NOTCH1, NR3C1, EGFR, B2M, MAPK14, TNFRSF1A, REL, PRKCSH, PDPK1, HSPA5, RELB, CTDSP2, GSK3B, CSTB,
STAT5A, CREBBP, ETS2, RNASE1, SOCS3, ANXA2, YWHAZ, HSP90AB1, CREB1, SLC3A2, ZFP36, JAK1, POLR1G, TNFAIP3, FN1, LDHA, PML, GNAI2, EPRS1, ACTG1, BCL3, MDM2, MAPKAPK2, FOXO1, ZYX,
RUNX1, PRKCD, GNPDA1, FOSL1, STAT6, ALDOA, ACTN1, SMAD4, GADD45B, JAK2, SREBF1, PKM, RB1, HMOX1, PTPN1, TUBB2A, HDAC1, PPP1R15A, NR4A1, FLNA, APP, BCL2, MSN, BCL6, FOSL2,
LITAF, NCOR2, AURKB, RHOA, RHOB, FTH1, PIK3R1, TUBA1A, SMAD2, RARA, ESR1, MRPS7, HMGA1, TNIP1, NAPSA, MAP2K1, XBP1P1, SGK1, DDIT4, ARHGDIA, EZR, TAPBP, BTG1, SOD2, NR5A1,
TRIM28, MAX, TAGLN2, TCF7L1, EHD1, THBS1, MRPS12, CXCL10, SMARCA4, NDRG1, TGM2, HHAT, ITGB1, CCL2, BCL2L1, MAP2K3, IGF1R, IKBKB, ABL1, PLEC, VCL, ANXA1, CEBPD, HOOK1, TXNIP,
LGALS1, STAT5B, LGALS3, S100A10, BTG2, CTSD, SRF, DDIT3, IL6ST, AHNAK, PFN1, YY1, PLAUR, SERPINE1, PTEN, CAPN2, DUSP6, P4HB, IQGAP1, LGALS3BP, FASN, MAFF, GSTP1, ACTN4, CEBPA,
CTSB, KAT5, JUP, AHR, TNF, RHOC, GRN, SDC4, SHC1, POLR2A, ANXA5, MYD88, ENO1, IER3, CD9, CALR, ID3, CCND2, BAX, TGIF1, EEF1A1, MKNK2, ITGA5, PTGS2, SRCAP,
EEF2, GNAS, SLC38A1, MAPK8, GSN, NPM1, SMAD7, GADD45A, APOE, FGFR1, IRF7, CDKN1B, BAG3, RNASE3, CAV1, PCBP1, PTBP1, HSPD1, EGR2, NFIL3, CLIC4, PLAU, TINAGL1, DLEC1, ERBB2,
TFRC, ERRFI1, STAT2, PPARG, YBX1, FURIN, TCF7L2, YWHAH, VASP, IFITM3, CCND3, H2AX, FYN, TXNRD1, GRB2, CSRP1, IL6, PITRM1, SEC14L2, TUBA1B, EPAS1, MEF2D, ARPC1B, IRS2, BIRC3,
FLNB, PHLDA1, SPARC, CLU, LONP1, TNFRSF1B, POLR1B, PCNA, RHOG, CD81, MLF2, PABPC1, PRKACA, ATP1A1, CXCR4, MRTFA, TGFBR2, IL1B, VDR, LASP1, DDOST, FSCN1, ID2
